# ZSCAN5B (zinc finger and SCAN domain containing 5B)

Organism: Homo sapiens
Source: TransmiR v3, ChIP-seq

Level 1: binding at a predicted promoter (1):
- hsa-mir-12136
